Organism: Homo sapiens
Source: PANTHER Pathway, Enrichment Map gene sets

Genes (20):
RAB3A, RIMS1, SNAP25, STX1A, STX1B, STX2, STXBP1, SYT1, SYT11, SYT12, SYT15, SYT2, SYT3, SYT5, SYT6, SYT7, UNC13B, UNC13C, UNC13D, VAMP1

Pathway: Synaptic_vesicle_trafficking
Identifier: P05734
